Gene set: cell membrane physiology variant
Species: Caenorhabditis elegans
Database: WormEnrichr library Phenotype GeneRIF Predicted zscore
Set type: genes predicted for the term from their co-expression with genes already linked to it

Genes (200):
jip-1, nep-21, twk-8, mfsd-6, dgk-5, kcc-2, avr-14, nhr-3, ZC581.9, pdfr-1, nep-26, egl-19, kin-1, tpan-1, dmsr-1, dep-1, unc-49, unc-47, rpy-1, snt-4, bcl-11, rgs-6, tpa-1, mpz-1, slo-1,
bug-1, C50D2.2, exp-2, qui-1, twk-17, nssp-60, kin-29, dyc-1, dlk-1, kin-36, T28D6.4, uig-1, nrx-1, lin-14, H01G02.3, mec-1, tbc-16, rhgf-1, unc-1, trk-1, lgc-39, max-1, aex-3, Y73F8A.5, unc-70,
zfh-2, plx-2, inx-1, unc-9, T23F2.2, clip-1, pde-4, cpna-5, klp-4, unc-79, unc-58, unc-68, ctbp-1, shn-1, C26D10.6, che-3, bam-2, sto-2, F54E4.3, C29H12.6, unc-10, tom-1, plc-1, deb-1, cfi-1,
acy-1, frm-8, Y47A7.2, pef-1, sng-1, ubc-17, ZK265.7, sem-4, lec-3, madd-4, unc-73, syd-1, gar-2, lin-2, DH11.5, jnk-1, ifp-1, gbb-1, pat-2, nep-11, ptl-1, feh-1, pitp-1, glr-5, lim-9,
rga-6, cca-1, myo-6, mec-2, Y34B4A.4, rab-3, pat-12, Y64G10A.7, unc-43, unc-14, T12A7.2, tmc-1, saeg-1, ccb-1, ilcr-1, unc-7, unc-104, ptp-3, F10E7.9, unc-2, kin-2, H10E21.5, F21D12.3, unc-41, rbf-1,
unc-44, arcp-1, unc-80, unc-53, tmem-24, gbb-2, K05F1.6, sipa-1, hlh-30, cutl-15, cest-19, ptp-1, snf-11, atgp-1, lev-1, jph-1, kcnl-1, ZK287.1, C11E4.6, F28E10.1, egl-2, unc-77, nlg-1, T13H5.1, cdka-1,
frm-3, pde-1, unc-82, gpa-7, unc-36, unc-18, rig-3, F54G2.1, seb-3, dgk-1, twk-43, snt-1, rfip-1, exc-7, cutl-26, slo-2, shl-1, unc-13, lad-2, W05H12.1, abts-3, fmil-1, T21B6.3, sorb-1, cla-1,
W03G11.4, lev-10, H11E01.3, tag-278, egl-8, tax-6, nfki-1, fut-8, shk-1, F32B5.7, egl-15, che-12, syg-1, acy-3, K09F5.6, unc-103, T06F4.1, dop-5, lge-1, dpf-1, tag-180, nhr-1, rrc-1, unc-17, ceh-18
